# L-asparagine biosynthetic process

Organism: Candida albicans SC5314
Source: Gene Ontology annotations
Aspect: biological process
Evidence codes: IBA biological aspect of ancestor

The chemical reactions and pathways resulting in the formation of asparagine, (2S)-2-amino-3-carbamoylpropanoic acid.

Genes annotated directly (1):
- ASN1 (asparagine synthase (glutamine-hydrolyzing) 2): involved in, IBA

Identifier: GO:0070981
Synonyms: L-asparagine anabolism; L-asparagine biosynthesis; L-asparagine formation; L-asparagine synthesis
Parent terms: is a aspartate family amino acid biosynthetic process
